GO term: adenylylsulfate kinase activity
Species: Caenorhabditis elegans
Database: Gene Ontology annotations
Description: Catalysis of the reaction: adenosine 5'-phosphosulfate + ATP = 3'-phosphoadenylyl sulfate + ADP + H+.
Identifier: GO:0004020
Synonyms: adenosine-5'-phosphosulfate 3'-phosphotransferase activity; adenosine-5'-phosphosulphate 3'-phosphotransferase activity; adenylyl-sulfate kinase activity; adenylyl-sulphate kinase activity
Parent terms: is a kinase activity; is a phosphotransferase activity, alcohol group as acceptor
Aspect: molecular function
Evidence codes: EXP inferred from experiment; IBA biological aspect of ancestor; IEA electronic annotation

Genes annotated directly (1):
- pps-1 (Sulfate adenylyltransferase): enables, EXP PMID:16497669; IEA; IBA
